Organism: Homo sapiens
Source: miEAA, miRPathDB GO Biological process mature

microRNAs (76):
hsa-miR-143-3p, hsa-miR-223-3p, hsa-miR-152-3p, hsa-miR-206, hsa-miR-34a-5p, hsa-miR-451a, hsa-miR-19b-3p, hsa-miR-18a-5p, hsa-miR-29b-3p, hsa-miR-4756-5p, hsa-miR-130a-3p, hsa-miR-103a-3p, hsa-miR-101-3p, hsa-miR-184, hsa-miR-128-3p, hsa-miR-422a, hsa-miR-18b-5p, hsa-miR-200b-3p, hsa-miR-126-3p, hsa-miR-34c-5p, hsa-miR-200c-3p, hsa-miR-127-3p, hsa-miR-135a-5p, hsa-miR-200a-5p, hsa-miR-424-5p,
hsa-miR-4739, hsa-miR-196b-5p, hsa-miR-376c-3p, hsa-miR-125b-5p, hsa-miR-26a-5p, hsa-miR-155-5p, hsa-miR-193a-3p, hsa-miR-200a-3p, hsa-miR-125a-5p, hsa-miR-9-3p, hsa-miR-625-3p, hsa-miR-145-5p, hsa-miR-27a-5p, hsa-miR-138-5p, hsa-miR-146a-5p, hsa-miR-185-5p, hsa-miR-6748-3p, hsa-miR-378a-3p, hsa-miR-22-3p, hsa-miR-204-5p, hsa-miR-140-5p, hsa-miR-21-5p, hsa-miR-29a-3p, hsa-miR-181a-5p, hsa-miR-1181,
hsa-miR-205-5p, hsa-miR-10a-3p, hsa-miR-494-3p, hsa-miR-34a-3p, hsa-miR-133b, hsa-miR-19a-3p, hsa-miR-106b-3p, hsa-miR-1321, hsa-miR-1-3p, hsa-miR-96-5p, hsa-miR-574-3p, hsa-miR-6789-5p, hsa-miR-488-5p, hsa-miR-320c, hsa-miR-429, hsa-miR-199a-5p, hsa-miR-4799-5p, hsa-miR-27a-3p, hsa-miR-326, hsa-miR-203a-3p, hsa-miR-9-5p, hsa-miR-708-5p, hsa-miR-503-5p, hsa-miR-144-3p, hsa-miR-6875-5p,
hsa-miR-148a-3p

microRNA set: gland development
